GOBP_PRENYLATION
Mus musculus, MSigDB 2026.2.Mm, GO biological process

prenylation

Exact source: GO:0097354

Members (12):
- Aipl1 (aryl hydrocarbon receptor-interacting protein-like 1)
- Atraid (all-trans retinoic acid induced differentiation factor)
- Chm (CHM Rab escort protein)
- Chml (choroideremia-like)
- Cox10 (heme A:farnesyltransferase cytochrome c oxidase assembly factor 10)
- Fnta (farnesyltransferase, CAAX box, alpha)
- Fntb (farnesyltransferase, CAAX box, beta)
- Musk (muscle, skeletal, receptor tyrosine kinase)
- Pggt1b (protein geranylgeranyltransferase type I, beta subunit)
- Plpp6 (phospholipid phosphatase 6)
- Rabggta (Rab geranylgeranyl transferase, a subunit)
- Rabggtb (Rab geranylgeranyl transferase, b subunit)
